TIE1 (tyrosine kinase with immunoglobulin like and EGF like domains 1)
Homo sapiens, KEA3, mentha library

Content: binding partners from mentha

Interacting proteins (16):
ANGPT4, PSG5, HSP90AA1, TEK, HSP90AB1, PTPRG, KRTAP10-8, PTPRJ, ZRANB1, TRIP6, PTPRC, EZR, KRT40, RBPMS, MDFI, CDC37
